Organism: Homo sapiens
Source: Enrichr library Rummagene signatures
Set type: gene sets mined from supplementary tables of open-access papers
Resource: https://rummagene.com/

Labelled up (916):
A2M, A4GALT, ABCA5, ABCG2, ABHD15, ABO, ACAA1, ACAP3, ACHE, ACP6, ACSL1, ADAM15, ADAM8, ADAM9, ADAMTS9, ADAMTSL4, ADARB1, ADGRG1, ADGRL3, ADHFE1, ADM, ADPRHL1, ADTRP, AFAP1, AGT,
AHR, AIG1, AJM1, AJUBA, AKAP12, AKAP7, AKR1C1, AKR1C2, AKR1C3, AKR1C4, ALDH1A1, ALDH3B2, ALPK2, AMOTL2, ANG, ANKRD1, ANO9, ANXA3, ANXA4, ANXA8, ANXA8L1, APELA, APLP1, APOA1, APOBEC3B,
APOBEC3D, APOBEC3F, APOBEC3G, APOBEC3H, APOC3, APOL1, APOL2, AQP3, ARAP2, ARB2A, ARHGAP44, ARL4A, ARL4C, ARMCX4, ARRDC4, ASAP2, ATP10B, ATP8B1, ATXN1, AVPI1, B2M, B3GNT7, B4GALNT3, B4GALT5, BACH2,
BAG2, BAMBI, BCL2L11, BCL6, BHLHE40, BICDL2, BIN1, BMP1, BMP2, BRI3, BTBD2, BTG1, BTG2, C1S, C8orf44-SGK3, CABYR, CACNB2, CACNB4, CAPN2, CAPNS1, CAST, CAV1, CAVIN1, CCDC107, CCDC149,
CCDC152, CCDC80, CCDC88A, CCN1, CCN2, CCND1, CCNG2, CD244, CD3G, CD44, CD47, CD59, CD74, CD82, CDC42EP3, CDH1, CDH6, CDK14, CDK6, CDKN1A, CDKN2A, CDKN2B, CDV3, CDX2, CEACAM1,
CEACAM19, CEACAM5, CEACAM6, CEACAM7, CEBPA, CEBPB, CEBPD, CEMIP2, CENPB, CEP85L, CFC1, CFC1B, CHMP1B, CHPT1, CHST3, CITED2, CKB, CLDN3, CLDN4, CLHC1, CLIC5, CLIP3, CLIP4, CLU, CLYBL,
CMIP, CNFN, CNKSR2, CNKSR3, CNOT11, CNTLN, COBLL1, COL18A1, COL1A1, COL7A1, COMT, COTL1, CPE, CPEB4, CPQ, CREB3L1, CRIM1, CRIP2, CRYAB, CRYL1, CSF1, CSF1R, CSMD1, CSRNP3, CTAGE1,
CTAGE15, CTAGE4, CTAGE6, CTAGE8, CTAGE9, CTSE, CTSL, CTSV, CXCL16, CYB561D1, CYP1B1, CYP3A5, CYRIA, DAB2, DCAF15, DCDC2, DDX47, DENND4A, DEPTOR, DET1, DGKA, DIAPH1, DIPK1A, DIRAS2, DIXDC1,
DKK3, DLG2, DNAH2, DNAJC15, DOC2A, DOCK11, DOCK4, DOCK5, DOCK9, DOP1B, DPP7, DPY19L1, DPYSL2, DPYSL3, DST, DTX3L, DUOX1, DUSP1, DUSP10, DUSP14, DUSP9, DYNLT3, EFCAB3, EFEMP1, EFNA1,
EFNA5, EGFR, EHD2, EIF2AK3, ELAPOR1, ELF3, ELOVL4, ELOVL7, EMILIN2, EML6, EMP2, EMP3, ENDOV, ENPP5, ENTPD2, EPAS1, EPB41L1, EPHA10, EPHX2, EPPK1, EPS8L2, EPSTI1, ERLN, ERMP1, ERO1B,
ERRFI1, ESAM, ESRRG, ETNK2, EVA1B, EXPH5, F2R, F2RL1, FABP1, FABP3, FAM107B, FAM114A1, FAM13A, FAM20C, FAM43A, FAM89B, FAXDC2, FBXO16, FEZ2, FGA, FGG, FIGNL2, FILIP1, FILIP1L, FKBP1B,
FLNC, FLRT2, FNDC4, FOS, FOSL1, FOSL2, FOXA1, FOXP1, FRAT1, FRAT2, FREM2, FRMD3, FRMD4B, FSIP2, FSTL1, FTL, FURIN, FUT8, FXYD5, GAA, GADD45B, GALNT10, GALNT5, GAS6, GASK1B,
GATA5, GBP1, GBP2, GBP3, GCA, GCH1, GCLM, GCNT2, GDPD5, GEM, GLCCI1, GLDC, GLRX, GLRX5, GLS, GNAI1, GNAL, GNB5, GOPC, GPD1L, GPR12, GPR157, GPR160, GPR161, GPRC5A,
GPRC5C, GPRIN3, GPT2, GPX1, GPX8, GRAMD2B, GRAMD4, GREB1L, GRHL1, GRHL2, GSN, GSTA1, GSTA2, GSTA3, GSTA5, GSTM3, HABP2, HABP4, HACD4, HAPLN3, HAVCR1, HBEGF, HCN4, HEBP1, HEG1,
HERC3, HERC6, HID1, HIF3A, HK1, HLA-DQB1, HLA-DQB2, HMGCS2, HNMT, HNRNPUL2, HOPX, HOXB7, HPCAL1, HPD, HPGD, HPN, HPSE, HS3ST1, HSBP1L1, HSD17B11, HSD3B7, HSH2D, HSPA12A, HSPA4L, HSPB8,
HUNK, HYAL3, ICA1, ID2, ID4, IDH2, IER5, IGDCC3, IGF1R, IGFBP2, IGFBP6, IHH, IL18, IL6R, INHBE, IQGAP2, IRAK2, IRAK4, IRF1, IRS2, ISG15, ISG20, ITGA2, ITGA3, ITGA6,
ITGAV, ITGB5, ITGB6, ITLN1, ITLN2, ITPKC, ITPR3, JAK1, JCAD, JDP2, JOSD1, JUN, JUNB, JUND, KAT2A, KCNJ16, KCNMB4, KCNS3, KDM4B, KHNYN, KIF1B, KIFC2, KLB, KLF12, KLF2,
KLF3, KLF4, KLF6, KREMEN1, KRT80, KYNU, LACC1, LAMA1, LAMA5, LAMC1, LAMC2, LATS2, LAYN, LCAT, LCN15, LDLRAD4, LEPR, LGALS3, LGI2, LIMCH1, LIMS2, LIPH, LITAF, LONRF3, LPAR6,
LPIN2, LRCH2, LRCH4, LRP1, LRRC1, LRRC23, LSAMP, LTBP1, LYRM9, LYST, MAN2A1, MANBA, MAP1A, MAP1B, MAP1LC3A, MAP3K8, MAP4K4, MAPK4, MAPRE3, MAST4, MATN2, MAZ, MBNL1, MBNL2, MBNL3,
MBOAT1, MCUB, MDFI, ME3, MEGF9, MEIS1, METTL25B, MFSD6, MGAT4B, MGAT5, MGLL, MIA2, MICAL2, MICOS10-NBL1, MICU3, MINDY1, MKRN2OS, MOB3B, MORC4, MPPE1, MPZL2, MR1, MREG, MSANTD3, MSN,
MST1, MST1L, MT1X, MT2A, MTSS2, MTUS2, MVP, MXD4, MYO1D, MYOF, MYRF, N4BP2L1, NAAA, NABP1, NBL1, NCK2, NCOA7, NDRG1, NECTIN1, NEDD4L, NEDD9, NES, NFKB2, NHSL1, NHSL2,
NIPAL2, NLGN4X, NLGN4Y, NMB, NOD1, NPAS1, NPEPL1, NPNT, NPR2, NR2F2, NR3C1, NR4A1, NR4A2, NR4A3, NRBP2, NRP1, NUAK2, NUDT19, NYNRIN, OBSL1, ODC1, OGFRL1, OLFML1, OLFML3, OSGIN1,
OVGP1, P2RX4, P2RY2, P4HTM, PACS1, PAPPA, PAPSS2, PAQR6, PAQR8, PARM1, PARP9, PAWR, PBX1, PCDH17, PCDHA10, PCDHGC3, PCOLCE, PCSK1N, PCSK5, PCYT1B, PDE5A, PDE8B, PDGFA, PDGFRL, PDLIM3,
PDZK1IP1, PER2, PEX11G, PFKP, PGM2L1, PHC2, PHF10, PHF24, PHGDH, PHLDA3, PHLPP1, PID1, PIGX, PIGZ, PIK3IP1, PIM3, PIP4K2A, PIP5KL1, PITPNA, PKD2, PKDCC, PLA1A, PLA2R1, PLAAT3, PLAC8,
PLAUR, PLEKHA2, PLEKHA4, PLEKHA7, PLEKHO1, PLIN2, PLK2, PLP2, PLS1, PLXNA3, PLXNC1, PM20D2, PNRC1, PPARA, PPL, PPM1L, PPM1M, PPP1R15A, PPP1R1A, PPP2R5B, PRAF2, PRAG1, PRDM5, PRKAA2, PROC,
PROSER2, PROX1, PRR15, PRR15L, PRRG1, PRRT2, PRSS16, PRSS23, PSD3, PSG1, PSG3, PSG4, PSG6, PSG7, PSG8, PSG9, PSTPIP2, PTAFR, PTN, PTPN21, PTPN3, PTPRD, PTPRE, PTPRN, PWWP2B,
PXDC1, RAB11FIP1, RAB15, RAB27B, RAB3C, RAC1, RAD51B, RALGAPA2, RANBP2, RAPGEF2, RARRES2, RASD1, RASSF4, RASSF6, RBBP8NL, RBCK1, RBMS3, RBP1, RBPMS, RCAN1, REEP1, RELB, REPS2, RETREG1, RFX7,
RGL1, RGS3, RHBDL3, RHOB, RHOBTB1, RHOU, RIN2, RIPOR1, RND1, RNF103, RNF128, RNF43, RNPEPL1, ROCK2, RPS27L, RPS6KA3, RRAS, RTN4, S100A10, S100A14, S100A16, S100A4, SAA1, SAA2, SAMD12,
SAP30L, SBSPON, SCARB2, SCARF2, SCN1B, SCNN1A, SDC1, SDC2, SDCBP2, SEL1L3, SELENOM, SELENON, SELENOP, SEMA4F, SEPHS2, SERPINA1, SERPINA5, SERPIND1, SERPING1, SERTAD2, SESN3, SFN, SFRP5, SFXN3, SGIP1,
SGK1, SGK3, SGSM2, SH3PXD2B, SH3RF2, SHC2, SHISA4, SHROOM3, SIAE, SIAH2, SIK1, SIK3, SIPA1L2, SLC13A5, SLC15A1, SLC16A2, SLC16A4, SLC19A3, SLC1A1, SLC1A5, SLC22A17, SLC22A23, SLC25A23, SLC25A4, SLC2A10,
SLC2A5, SLC35D2, SLC35G2, SLC37A1, SLC38A2, SLC41A2, SLC66A2, SLC6A20, SLC7A11, SLC9A7, SLC9B2, SLC9D1, SLCO2B1, SLIT3, SMAD3, SMARCD3, SMIM10L1, SMIM5, SMOX, SMPDL3A, SNED1, SORBS2, SORT1, SOS2, SP100,
SPAAR, SPACA9, SPAG1, SPARC, SPATA13, SPATA18, SPATA6L, SPINK1, SPNS2, SPOCK2, SPSB4, SPTBN1, SPTLC3, SPTSSB, SQSTM1, SRD5A1, SRGAP1, SSBP2, SSX2IP, ST14, STAP2, STARD10, STK39, STK40, STON1,
STON1-GTF2A1L, SULF2, SULT1C3, SULT1C4, SUSD6, SVIP, SYNE1, SYNPO, SYT7, SYTL2, SYTL5, TAB3, TAC3, TACC1, TAGLN, TAGLN2, TANC1, TBC1D2, TBC1D2B, TCEANC, TCIM, TDRP, TENM3, TENT5A, TENT5B,
TFCP2L1, TFEB, TGFBI, TGFBR2, TGM2, THADA, THBS1, TIMP1, TIMP4, TINAGL1, TLE1, TLR6, TMEM131L, TMEM154, TMEM170B, TMEM185A, TMEM59L, TMEM64, TMEM65, TMEM74B, TMEM88, TMPRSS6, TMSB4X, TNFAIP3, TNFRSF19,
TNS1, TNS3, TOR1AIP2, TP53INP1, TP53INP2, TPD52L1, TPK1, TPM1, TPPP3, TRIB3, TRIM38, TRIM52, TRIM8, TRNP1, TRPS1, TSC22D1, TSC22D3, TSPAN15, TSPAN18, TTC32, TTC39C, TTC7A, TTLL7, TTR, TUBA4A,
TUBB2B, TUBB3, TUBB4A, UBL3, UBXN6, UCHL1, UGT3A1, UGT3A2, UNC119B, UNC13C, UNC5CL, USP25, USP35, UTRN, VAMP5, VGLL3, VIM, VPS13C, VPS54, VTN, VWA1, VWA5A, WDR26, WDR6, WLS,
WWC1, YPEL2, ZBTB20, ZC3H12A, ZFP36, ZMAT3, ZNF185, ZNF395, ZNF618, ZNF641, ZNF703, ZSWIM4, ZSWIM6, ZSWIM9, ZXDA, ZXDB

Gene set: PMC9461288-13287 2022 3160 MOESM1 ESM.xlsx-GSE128060-UP-GSE128060-UP Changed Genes List
Study: PMC9461288, GSE128060
